Organism: Caenorhabditis elegans
Source: WormEnrichr library GO Biological Process AutoRIF
Set type: genes linked to the term through PubMed papers that mention both

Genes (18):
fem-3, dsb-2, spr-1, spr-5, sax-1, dsb-1, daf-16, mpk-1, lin-12, let-60, smc-4, vhp-1, B0280.11, gld-1, cosa-1, sun-1, dpy-27, sel-12

Gene set: negative regulation of DNA recombination (GO:0045910)
